SIX5 (Homo sapiens): relations recorded in curated interaction databases

SIX5 interacts with ANKHD1 (BioGRID) [PMID 33961781]; ARK2N (BioGRID) [PMID 33961781]; ATXN1 (IntAct/BioGRID/HPRD) [PMID 16713569]; CCT8L2 (BioGRID) [PMID 33961781]; COP1 (BioGRID) [PMID 33961781]; DET1 (BioGRID) [PMID 33961781]; DIAPH3 (BioGRID) [PMID 33961781]; DICER1 (BioGRID) [PMID 33961781]; ERCC3 (BioGRID) [PMID 22939629]; EYA1 (BioGRID) [PMID 33961781]; EYA3 (BioGRID/HPRD) [PMID 10490620, 33961781]; EYA4 (BioGRID) [PMID 33961781]; FEV (IntAct/BioGRID) [PMID 35140242]; FHIP1B (IntAct) [PMID 34882091]; FHL2 (BioGRID) [PMID 33961781]; FOXB1 (IntAct/BioGRID) [PMID 25609649]; FOXL1 (IntAct/BioGRID) [PMID 25609649]; GMNN (BioGRID) [PMID 33961781]; HMGB1 (HPRD) [PMID 11748221]; MTMR4 (BioGRID) [PMID 33961781]; PPM1G (BioGRID) [PMID 33961781]; PTGES3 (BioGRID) [PMID 33961781]; QKI (BioGRID) [PMID 33961781]; RAD18 (BioGRID) [PMID 33961781]; SIRT1 (BioGRID) [PMID 33961781].
SIX5 interacts with SNX25 (BioGRID) [PMID 22939629]; SRF (IntAct) [PMID 35016035]; STK40 (BioGRID) [PMID 33961781].